Organism: Mus musculus
Source: Alliance of Genome Resources disease annotations
Evidence codes: IEA electronic annotation

Associated genes (1):
- Nrxn1 (neurexin I): implicated via orthology, IEA based on NRXN1 (Hsa)

Disease: Pitt-Hopkins-like syndrome 2
A syndromic intellectual disability characterized by developmental delay and intellectual disability with many patients also displaying infantile hypotonia and autistic features that has material basis in compound heterozygous or homozygous mutation in the NRXN1 gene on chromosome 2p16.3.
Identifier: DOID:0111332
Synonyms: NRXN1-RELATED SEVERE NEURODEVELOPMENTAL DISORDER-MOTOR STEREOTYPIES-CHRONIC CONSTIPATION-SLEEP-WAKE CYCLE DISTURBANCE; PTHSL2
Parent terms: is a autosomal recessive disease; is a syndromic intellectual disability; is a Pitt-Hopkins syndrome
